Set: Esophagitis
Species: Homo sapiens
Database: Harmonizome dataset DISEASES Text-mining Gene-Disease Association Evidence Scores 2025
Set type: disease
Association: gene-disease associations from automated text-mining of biomedical literature
Measurement: association by text-mining

Genes (564):
ATP12A ATP4A CCL26 CAPN14 IL5 IL13 TSLP GAST HRH2 IL4 LAT2 RNASE2 EPX SIGLEC8 CCL11 CYP2C19 IL5RA LCT IL33 PTGDR2 RNASE3 CD4 EPC2 IL1B FLG
IL4R CCR3 CCL24 FLG2 TNF IL6 DSG1 POSTN STAT6 ALB TGFB1 CRLF2 CLC CDH26 CXCL8 CPA3 IL9 IFNG IL10 CPA4 CD8A CRP IL3 SPINK5 PTGS2
CSF2 SPINK7 CDX2 S100A8 IL17A PRG2 EMSY GPT TRPV1 IL1A TP53 CCL17 CD274 EGFR IL33R MLN IL13RA1 CYP3A4 FOXP3 DNAH8 FIP1L1 GHRL TMPRSS2 STAT3 IL2
CCL5 DHTKD1 TLR4 CLDN1 INS CMA1 TAC1 WDR36 CSF3 CLDN7 GATA3 MUC2 DOCK8 PPIG OCLN EGF ANKRD27 LRRC31 CDH1 LRRC32 KIT CDX1 VIP CTLA4 IL18
TGM2 IL22 IL15 NFKB1 NCOA2 CCL2 TPSAB1 CARMIL2 AKT1 ALK SST TOR1A ICAM1 IL31 ALOX15 TFF3 ACE TNFSF4 CLDN4 TLR2 ERBB2 MUC5AC CD34 LEP CDKN2A
PDPN PIK3CA IL13RA2 IL7 SCT PDCD1 ENTPD2 IVL PDGFRA CDHR3 TJP1 VCAM1 PIK3CD KRT7 CEACAM5 H2AC1 GAPDH ACE2 FCGR3A MTOR FCER2 PIK3CB MPO PIK3CG MMP9
KRT14 CCL3 JUN PTH CCND1 SPRR3 FCGR3B IFNA1 F2 CD69 GCG PTPRC CD1D KRT4 IL7R PXDN ITGAM PXDNL KRT13 CD19 CTNNB1 ADIPOQ GATA1 TGFA NGF
FN1 CD101 CAGE1 STAT1 POMC CXCL10 BARX1 JAK2 TFF2 CCL22 ORMDL3 HPGDS ACTB FFAR3 ITGAX GIT2 CXCL1 JAK1 F3 IL18R1 BCL2 ESR1 IL17RB CD80 NCAM1
MAPK3 CLDN3 AREG CD40LG F2RL1 KRT33A STAT5B KRT20 CD68 GUCY2C BMP4 HIF1A CCK FCER1A CLDN2 MYC CCL20 CD86 LTC4S FOXF1 ITGB2 IL1RN TNFSF11 CD63 HRH1
PCNA SMAD3 LTF SELL KITLG KLK5 HMOX1 CD28 ANO1 ZNF341 CHGA CASP3 KLK11 CD44 PDCL GPT2 CCL18 MRGPRX2 PYY MUC5B CCL4 TLR3 KRT5 CD40 IGF1
MUC6 TTR CCL13 BEST3 FGF7 IL25 STAT5A HRH4 TACR1 ERBIN NFKBIA LGR5 TNFRSF4 KLRB1 MUC1 CDSN KRAS CCR6 ITGAE CYSLTR1 COL17A1 NFE2L2 MYD88 TRPA1 DSG3
SERPINB4 CASP1 GSDMB IL1R1 CCRL2 PTEN GATA2 SLC9A3 SMAD2 CDH17 LALBA CD300A CKMT2 CKM CKMT1B CKB CYP2D6 GDF7 IFNA2 CALY LOX PRTN3 SMAD4 TNFSF13B MUC4
CXCR4 SYP IL3RA CXCL16 DEXI MEN1 IL17F FOS CXCL9 NDFIP1 CLCA1 P2RX3 CFTR SOX9 TLR9 TPSB2 KNG1 KDR IFNA17 FCGR2B TBX21 PGM3 CLEC16A AHR FGF2
HP FGF9 GHITM SERPINA1 IL11 CYP2C9 TLR1 CARD11 ASIC3 PTGS1 TYK2 PTGER3 PPARG CD1C TNFSF14 CXCR2 CD1A SRC IFNA14 IFNA8 ASCC1 ACKR2 IFNA13 CCKBR IFNA4
CCR9 CXCL11 IFNA16 IFNA10 IFNA7 IFNA21 MADCAM1 IFNA6 IFNA5 BRAF PDCD1LG2 SPRR2B CD27 ENPP3 FFAR2 OGDHL XRCC1 CTSG CCR5 GPX2 PTGER4 SLC10A1 MLNR ITGA4 OSMR
CXCL12 NR1H4 GPX3 CXCR3 IFNB1 SCP2 NOTCH1 IL19 OSM PIK3C3 DSP GPX7 KEAP1 SERPINE1 CYSLTR2 RAG1 GPX6 FDPS FGF10 EDN1 GPX5 CCR7 KLK7 BAX PRSS3
NTRK1 GPX8 CAPN5 AFP GSTP1 IL1RAP NOD2 SYK MMP2 MARVELD2 CFLAR SOX2 NTS DCLK1 RAG2 RELA GNB3 CD1B RNPC3 IL17RA CAPN13 SPP1 PARP1 REN PTGDR
DKKL1 PPL CD1E CYP2B6 TNFRSF11B FGF4 FST TGFBR1 PPY SIGLEC6 GZMB CCR1 DEFA5 SULT2A1 LPCAT2 CALML5 EPO CXCL2 KRT8 TLR5 NOG CCL7 ATM SHH CCL1
SPRR2A CD79A TGFBR2 LTA PGA4 NLRP3 SPI1 FGF20 COPS7A BCL6 FGF17 FGF3 IL18RAP AGT CXCL5 TLR7 TGFB2 CALML3 IL38 TJP2 BORA SHARPIN IKBKB DEFB4A CLDN18
ICOS SERPINB3 MME HDAC9 FGF22 FGF5 COL18A1 IL2RG FGF16 PTGER1 FGF6 CRISP3 CLEC7A FURIN EPAS1 PGA3 JAK3 GUCA2B FGF18 TNFSF10 CALML6 CALML4 ROS1 HDC CCL27
IL10RA IL16 CD38 CSN2 BCL2L1 RELB TSPAN12 DPP4 ZNF682 HBEGF FABP2 ELANE NOS2 GPR15 TJP3 DST FGF8 CYP1A2 CRH KRT19 CEACAM8 CD2 CALM3 CCR2 CXCL6
CXCR1 TRIM24 AAK1 IL31RA TRAF6 RUNX3 TRPV4 CAPN3 HMGB1 ENO2 TERT IRF4 CAPN1 PECAM1 MIF SOCS3 KRT15 PGC TNFRSF1A CRTC1 TGM3 ACHE CTSL DEFB4B PARP14
CCR8 PRSS1 HLA-DQB1 P2RX2 CASR TANC1 BEST2 TNXB NELFCD GSTT2B NOD1 EHF FHIT CARD9
